glutathione transmembrane transporter activity
Schizosaccharomyces pombe, Gene Ontology annotations

Enables the transfer of glutathione, the tripeptide glutamylcysteinylglycine, from one side of a membrane to the other.

Identifier: GO:0034634
Parent terms: is a tripeptide transmembrane transporter activity; is a modified amino acid transmembrane transporter activity; is a sulfur compound transmembrane transporter activity
Aspect: molecular function
Evidence codes: EXP inferred from experiment; IDA direct assay; IMP mutant phenotype; ISO sequence orthology

Genes annotated directly (2):
- mtm1 (Mn(2+) ion transporter): enables, ISO (part of glutathione import into mitochondrion)
- pgt1 (plasma membrane glutathione transmembrane transporter Pgt1): enables, IDA PMID:18662319; IMP PMID:18662319; EXP PMID:19180638
